abnormal hematopoietic stem cell physiology
Mus musculus (genes given as human orthologs), Harmonizome dataset MPO Gene-Phenotype Associations

any functional anomaly of the multipotent, self-renewing stem cells found in the bone marrow and the fetal liver; HSCs give rise to all the types of both the myeloid and lymphoid cell lineages (Mammalian Phenotype Ontology, MP_0010763)

Link: http://www.informatics.jax.org/searches/Phat.cgi?id=MP:0010763
Set type: phenotype
Association: gene-phenotype associations from phenotyping studies of knockout mice
Measurement: association by various assays depending on phenotype

Genes (21):
ASXL1, BID, CDK6, CDKN1A, FANCC, ID1, JAM2, KMT2A, LYL1, MECOM, MSI2, NPM1, PAK2, PCLAF, PER2, PRKDC, RAPGEF2, RPL27A, SPI1, TET2, TP53
